# Gata4 (GATA binding protein 4) (part 4 of 4)

Organism: Mus musculus
Source: TFLink, small- and large-scale evidence

Targets, continued:
Serpinh1 Serpini1 Sertad1 Sertad2 Sertad3 Sertad4 Sertm2 Sesn1 Sesn2 Sesn3 Sestd1 Set Setbp1 Setd1a Setd1b Setd2 Setd3 Setd5 Setd6 Setd7 Setdb2 Setmar Setx Sez6 Sez6l
Sez6l2 Sf1 Sf3a2 Sf3a3 Sf3b1 Sf3b2 Sf3b3 Sf3b4 Sf3b6 Sfi1 Sfmbt1 Sfmbt2 Sfpq Sfr1 Sfrp1 Sfrp4 Sfrp5 Sfswap Sft2d1 Sft2d2 Sfta2 Sfxn1 Sfxn2 Sfxn3 Sfxn4
Sfxn5 Sgca Sgcd Sgce Sgcg Sgcz Sgf29 Sgip1 Sgk1 Sgk3 Sgms1 Sgms2 Sgo1 Sgo2 Sgpl1 Sgpp1 Sgpp2 Sgsh Sgsm1 Sgsm2 Sgsm3 Sgta Sgtb Sh2b1 Sh2b2
Sh2b3 Sh2d3c Sh2d4a Sh2d4b Sh2d5 Sh2d6 Sh3bgr Sh3bgrl Sh3bgrl2 Sh3bgrl3 Sh3bp1 Sh3bp2 Sh3bp4 Sh3bp5 Sh3bp5l Sh3d19 Sh3gl1 Sh3gl2 Sh3gl3 Sh3glb1 Sh3glb2 Sh3kbp1 Sh3pxd2a Sh3pxd2b Sh3rf1
Sh3rf2 Sh3rf3 Sh3tc1 Sh3tc2 Sh3yl1 Shank1 Shank2 Shank3 Sharpin Shb Shc1 Shc4 Shcbp1 Shcbp1l Shd She Shf Shfl Shisa2 Shisa3 Shisa4 Shisa5 Shisa6 Shisa9 Shisal1
Shisal2a Shisal2b Shkbp1 Shld1 Shld2 Shmt1 Shmt2 Shoc2 Shox2 Shpk Shprh Shq1 Shroom1 Shroom2 Shroom3 Shroom4 Siae Siah1a Siah1b Siah2 Siah3 Sidt1 Sidt2 Sigmar1 Sik1
Sik2 Sik3 Sike1 Sil1 Simc1 Sin3a Sin3b Sinhcaf Sipa1 Sipa1l1 Sipa1l2 Sipa1l3 Sir2l1 Siral2 Sirpa Sirt1 Sirt2 Sirt3 Sirt4 Sirt5 Sirt6 Sirt7 Siva1 Six1 Six2
Six4 Six5 Six6 Ska1 Ska2 Ska3 Skap1 Skap2 Ski Skic2 Skic3 Skic8 Skida1 Skil Skint11 Skint7 Skp1 Skp2 Sla Slain1 Slain2 Slbp Slc10a3 Slc10a4-ps Slc10a6
Slc10a7 Slc11a2 Slc12a2 Slc12a4 Slc12a5 Slc12a6 Slc12a7 Slc12a8 Slc12a9 Slc13a4 Slc13a5 Slc14a1 Slc15a2 Slc15a4 Slc16a1 Slc16a10 Slc16a11 Slc16a13 Slc16a2 Slc16a3 Slc16a6 Slc16a9 Slc17a4 Slc17a5 Slc18a1
Slc18b1 Slc19a1 Slc19a2 Slc19a3 Slc1a1 Slc1a2 Slc1a3 Slc1a4 Slc1a5 Slc20a1 Slc20a2 Slc22a15 Slc22a17 Slc22a21 Slc22a23 Slc22a30 Slc22a4 Slc22a5 Slc22a7 Slc23a1 Slc23a2 Slc23a4 Slc24a2 Slc24a3 Slc24a4
Slc24a5 Slc25a1 Slc25a10 Slc25a11 Slc25a12 Slc25a13 Slc25a14 Slc25a15 Slc25a16 Slc25a17 Slc25a19 Slc25a20 Slc25a22 Slc25a23 Slc25a25 Slc25a26 Slc25a27 Slc25a28 Slc25a29 Slc25a3 Slc25a30 Slc25a32 Slc25a33 Slc25a34 Slc25a35
Slc25a36 Slc25a38 Slc25a39 Slc25a4 Slc25a40 Slc25a42 Slc25a44 Slc25a45 Slc25a46 Slc25a5 Slc25a51 Slc25a53 Slc26a1 Slc26a10 Slc26a11 Slc26a2 Slc26a6 Slc26a7 Slc27a1 Slc27a2 Slc27a3 Slc27a4 Slc28a2 Slc29a1 Slc29a2
Slc29a3 Slc29a4 Slc2a1 Slc2a10 Slc2a13 Slc2a3 Slc2a4 Slc2a5 Slc2a6 Slc2a8 Slc2a9 Slc30a1 Slc30a10 Slc30a2 Slc30a3 Slc30a4 Slc30a5 Slc30a6 Slc30a7 Slc30a9 Slc31a1 Slc31a2 Slc33a1 Slc33a2 Slc35a1
Slc35a2 Slc35a3 Slc35a4 Slc35a5 Slc35b1 Slc35b2 Slc35b3 Slc35b4 Slc35c1 Slc35d1 Slc35d2 Slc35e1 Slc35e2 Slc35e3 Slc35e4 Slc35f1 Slc35f2 Slc35f5 Slc35f6 Slc35g1 Slc35h1 Slc36a1 Slc36a4 Slc37a1 Slc37a2
Slc37a3 Slc37a4 Slc38a1 Slc38a10 Slc38a12 Slc38a2 Slc38a3 Slc38a4 Slc38a6 Slc38a7 Slc38a9 Slc39a1 Slc39a10 Slc39a11 Slc39a12 Slc39a13 Slc39a14 Slc39a2 Slc39a3 Slc39a6 Slc39a7 Slc39a8 Slc39a9 Slc3a2 Slc40a1
Slc41a1 Slc41a2 Slc41a3 Slc43a1 Slc43a2 Slc43a3 Slc44a1 Slc44a3 Slc44a5 Slc45a4 Slc46a1 Slc46a3 Slc47a1 Slc47a2 Slc48a1 Slc49a3 Slc49a4 Slc4a1 Slc4a1ap Slc4a2 Slc4a3 Slc4a4 Slc4a7 Slc4a8 Slc4a9
Slc50a1 Slc52a2 Slc52a3 Slc5a11 Slc5a3 Slc5a5 Slc5a6 Slc60a1 Slc60a2a Slc60a2b Slc61a1 Slc66a1 Slc66a2 Slc66a3 Slc67a1 Slc67a2 Slc68a1 Slc68a2 Slc6a12 Slc6a13 Slc6a16 Slc6a17 Slc6a2 Slc6a20a Slc6a21
Slc6a3 Slc6a4 Slc6a6 Slc6a7 Slc6a8 Slc6a9 Slc71a2 Slc72a1 Slc75a1 Slc7a1 Slc7a10 Slc7a11 Slc7a15 Slc7a2 Slc7a4 Slc7a5 Slc7a6 Slc7a6os Slc7a7 Slc7a8 Slc7a9 Slc8a1 Slc8a2 Slc8a3 Slc8b1
Slc9a1 Slc9a2 Slc9a3 Slc9a4 Slc9a5 Slc9a6 Slc9a8 Slc9a9 Slc9b1 Slc9d1 Slco2a1 Slco2b1 Slco3a1 Slco4a1 Slco5a1 Slf1 Slf2 Slfn14 Slfn9 Slirp Slit1 Slit2 Slit3 Slitrk2 Slitrk5
Slitrk6 Slk Slmap Slpi Sltm Slu7 Slx1b Slx4 Slx4ip Slx9 Smad1 Smad2 Smad3 Smad4 Smad5 Smad6 Smad7 Smad9 Smagp Smap1 Smap2 Smarca4 Smarca5 Smarcad1 Smarcal1
Smarcb1 Smarcc1 Smarcc2 Smarcd1 Smarcd2 Smarcd3 Smarce1 Smc1a Smc1b Smc2 Smc3 Smc4 Smc5 Smc6 Smchd1 Smco1 Smco4 Smcr8 Smdt1 Smg1 Smg5 Smg6 Smg7 Smg8 Smg9
Smim1 Smim10l1 Smim11 Smim12 Smim13 Smim14 Smim15 Smim17 Smim19 Smim20 Smim22 Smim24 Smim26 Smim29 Smim3 Smim30 Smim33 Smim45 Smim5 Smim7 Smim8 Smn1 Smndc1 Smo Smoc2
Smox Smpd1 Smpd2 Smpd3 Smpd4 Smpd5 Smpdl3b Smpx Sms Smtn Smtnl1 Smtnl2 Smu1 Smurf1 Smurf2 Smyd1 Smyd2 Smyd3 Smyd4 Smyd5 Snai1 Snai2 Snai3 Snap23 Snap29
Snap47 Snap91 Snapc1 Snapc2 Snapc3 Snapc4 Snapc5 Snapin Sncaip Snd1 Sned1 Snf8 Snhg16 Snip1 Snn Snph Snrk Snrnp200 Snrnp25 Snrnp27 Snrnp35 Snrnp40 Snrnp48 Snrnp70 Snrpa
Snrpa1 Snrpb Snrpb2 Snrpc Snrpd1 Snrpd2 Snrpd3 Snrpe Snrpf Snrpg Snta1 Sntb1 Sntb2 Sntg2 Snu13 Snupn Snw1 Snx1 Snx10 Snx11 Snx12 Snx13 Snx14 Snx15 Snx16
Snx17 Snx18 Snx19 Snx2 Snx21 Snx22 Snx24 Snx25 Snx27 Snx29 Snx3 Snx30 Snx32 Snx33 Snx4 Snx5 Snx6 Snx7 Snx8 Snx9 Soat1 Soat2 Sobp Socs1 Socs2
Socs3 Socs4 Socs5 Socs6 Socs7 Sod1 Sod2 Son Sorbs1 Sorbs2 Sorbs3 Sorcs1 Sorcs2 Sord Sorl1 Sort1 Sos1 Sos2 Sowahb Sowahc Sox11 Sox12 Sox13 Sox15 Sox17
Sox18 Sox30 Sox4 Sox5 Sox6 Sox7 Sox8 Sox9 Sp1 Sp100 Sp110 Sp2 Sp3 Sp4 Sp5 Sp6 Spa17 Spaar Spaca6 Spaca9 Spag1 Spag16 Spag17 Spag4 Spag5
Spag6 Spag7 Spag8 Spag9 Sparc Sparcl1 Spart Spast Spata1 Spata13 Spata17 Spata18 Spata2 Spata20 Spata21 Spata24 Spata25 Spata31d1b Spata31e2 Spata33 Spata4 Spata6 Spata6l Spata7 Spats1
Spats2 Spats2l Spc24 Spc25 Spcs1 Spcs2 Spcs3 Spdef Spdl1 Spdya Spdye4b Specc1 Specc1l Spef1 Spef1l Spef2 Speg Spg11 Spg21 Spg7 Sphk1 Sphk2 Sphkap Spice1 Spidr
Spin1 Spin4 Spindoc Spink10 Spink13 Spink4 Spint2 Spire2 Spmap2l Spmip7 Spmip8 Spns1 Spns2 Spns3 Spo11 Spock1 Spon1 Spop Spopl Spout1 Spp2 Sppl2a Sppl2b Sppl3 Spr
Spred1 Spred2 Spred3 Spring1 Sprr1a Sprtn Spry1 Spry2 Spry4 Spryd3 Spryd4 Spryd7 Spsb1 Spsb2 Spsb3 Spsb4 Spta1 Sptan1 Sptb Sptbn1 Sptbn4 Sptlc1 Sptlc2 Sptssa Sptssb
Spty2d1 Spz1 Sqle Sqor Sqstm1 Sra1 Srarp Srbd1 Src Srcap Srcin1 Srd5a1 Srd5a3 Srebf1 Srebf2 Srek1ip1 Srf Srfbp1 Srgap1 Srgap2 Srgap3 Srgn Sri Srl Srm
Srp14 Srp19 Srp68 Srp72 Srp9 Srpk1 Srpk2 Srpk3 Srpra Srprb Srr Srrd Srrm1 Srrm2 Srrm3 Srrm4 Srrt Srsf1 Srsf10 Srsf11 Srsf2 Srsf3 Srsf4 Srsf5 Srsf6
Srsf7 Srsf9 Srxn1 Ss18 Ss18l1 Ss18l2 Ssb Ssbp1 Ssbp2 Ssbp3 Ssbp4 Ssc4d Ssc5d Ssh1 Ssh2 Ssh3 Ssmem1 Ssna1 Sspn Sspo Ssr1 Ssr2 Ssr3 Ssr4 Ssrp1
Ssu2 Ssu72 Ssx2ip St13 St18 St3gal2 St3gal3 St3gal4 St3gal5 St3gal6 St6gal1 St6galnac2 St6galnac3 St6galnac4 St6galnac5 St6galnac6 St7 St7l St8sia1 St8sia2 St8sia3 St8sia4 St8sia5 St8sia6 Stab1
Stab2 Stac2 Stac3 Stag1 Stag2 Stag3 Stam Stam2 Stambp Stambpl1 Star Stard10 Stard13 Stard3 Stard3nl Stard4 Stard5 Stard6 Stard7 Stard8 Stard9 Stat3 Stat5a Stat5b Stat6
Stau1 Stau2 Stc2 Steap1 Steap2 Steap3 Steap4 Stil Stim1 Stim2 Stimate Sting1 Stip1 Stk10 Stk11 Stk11ip Stk16 Stk17b Stk24 Stk25 Stk3 Stk32a Stk32b Stk32c Stk33
Stk35 Stk36 Stk38 Stk38l Stk39 Stk4 Stk40 Stkld1 Stmn1 Stmn2 Stmnd1 Stn1 Stom Stoml1 Stoml2 Stoml3 Ston1 Ston2 Stox1 Stox2 Stpg1 Stpg2 Stra6 Strada Stradb
Strap Strbp Strip1 Strip2 Strit1 Strn Strn3 Strn4 Stt3a Stt3b Stub1 Stum Stx11 Stx12 Stx16 Stx17 Stx18 Stx1a Stx2 Stx3 Stx4a Stx5a Stx6 Stx7 Stx8
Stxbp1 Stxbp3 Stxbp4 Stxbp5 Stxbp5l Stxbp6 Styk1 Styx Styxl1 Styxl2 Sub1 Sucla2 Suclg1 Suco Suds3 Sufu Sugct Sugp1 Sugp2 Sugt1 Sulf1 Sulf2 Sult1a1 Sult2a3 Sult2a7
Sult2a8 Sult5a1 Sult6b1 Sult6b2 Sumf1 Sumf2 Sumo1 Sumo2 Sumo3 Sun1 Sun2 Sun3 Suox Supt16 Supt20 Supt3 Supt4a Supt5 Supt6 Supt7l Supv3l1 Surf1 Surf2 Surf4 Surf6
Susd1 Susd4 Susd5 Susd6 Suv39h1 Suv39h2 Suz12 Sv2a Svbp Svep1 Svil Svip Svop Swap70 Swi5 Swsap1 Swt1 Sybu Syce2 Sycn Syde1 Syde2 Syf2 Syk Sympk
Syn1 Syn3 Sync Syncrip Syndig1 Syndig1l Syne1 Syne2 Syne3 Syngap1 Syngr1 Syngr2 Syngr4 Synj1 Synj2 Synj2bp Synm Synpo Synpo2 Synpo2l Synrg Syp Sypl1 Sypl2 Sys1
Syt1 Syt10 Syt11 Syt12 Syt14 Syt15 Syt17 Syt2 Syt3 Syt7 Syt8 Syt9 Sytl1 Syvn1 Szrd1 Szt2 Taar4 Tab1 Tab2 Tab3 Tac1 Tacc1 Tacc2 Tacc3 Taco1
Tada1 Tada2a Tada2b Tada3 Taf1 Taf10 Taf11 Taf12 Taf13 Taf15 Taf1a Taf1b Taf1c Taf1d Taf3 Taf4 Taf4b Taf5 Taf5l Taf6 Taf6l Taf7 Taf8 Taf9 Taf9b
Tafa2 Tafa3 Tafa5 Tagln2 Tal1 Taldo1 Tamalin Tamm41 Tanc1 Tanc2 Tango2 Tank Taok1 Taok2 Taok3 Tap1 Tap2 Tapbp Tapbpl Tapt1 Tarbp1 Tarbp2 Tardbp Tars1 Tars2
Tars3 Tas1r1 Tas1r3 Tas2r41 Tasor Tasor2 Tasp1 Tatdn1 Tatdn2 Tatdn3 Tax1bp1 Tax1bp3 Taz Tbata Tbc1d1 Tbc1d10a Tbc1d10b Tbc1d10c Tbc1d12 Tbc1d13 Tbc1d14 Tbc1d15 Tbc1d17 Tbc1d19 Tbc1d2
Tbc1d20 Tbc1d22a Tbc1d22b Tbc1d23 Tbc1d24 Tbc1d25 Tbc1d2b Tbc1d30 Tbc1d31 Tbc1d32 Tbc1d4 Tbc1d5 Tbc1d7 Tbc1d8 Tbc1d8b Tbc1d9 Tbc1d9b Tbca Tbcb Tbcc Tbccd1 Tbcd Tbce Tbcel Tbck
Tbk1 Tbkbp1 Tbl1x Tbl1xr1 Tbl2 Tbl3 Tbp Tbpl1 Tbrg1 Tbrg4 Tbx15 Tbx18 Tbx2 Tbx20 Tbx3 Tbx4 Tbx5 Tbx6 Tbxa2r Tbxas1 Tcaf2 Tcaim Tcam1 Tcap Tcea1
Tcea2 Tcea3 Tceal5 Tceal7 Tceal8 Tceal9 Tceanc Tceanc2 Tcerg1 Tcerg1l Tcf12 Tcf19 Tcf23 Tcf24 Tcf25 Tcf3 Tcf4 Tcf7 Tcf7l2 Tchp Tcim Tcirg1 Tcn2 Tcof1 Tcp1
Tcp11l1 Tcp11l2 Tcta Tcte2 Tctn1 Tctn3 Tdg Tdh Tdp1 Tdp2 Tdrd3 Tdrd5 Tdrd7 Tdrkh Tdrp Tead2 Tead3 Tec Tecpr1 Tecpr2 Tecr Tecrl Tectb Tedc1 Tedc2
Teddm2 Tef Tefm Tek Tekt1 Tekt2 Tekt5 Telo2 Ten1 Tenm2 Tenm3 Tenm4 Tent2 Tent4a Tent4b Tent5a Tent5b Tent5c Tent5d Tep1 Tepsin Terb1 Terf1 Terf2 Terf2ip
Tert Tes Tesc Tesk1 Tesk2 Tesmin Tet1 Tet2 Tet3 Tex10 Tex14 Tex15 Tex2 Tex22 Tex26 Tex261 Tex264 Tex29 Tex30 Tex53 Tex9 Tfam Tfap2c Tfap2e Tfap4
Tfb1m Tfb2m Tfcp2 Tfcp2l1 Tfdp2 Tfe3 Tfeb Tfec Tfg Tfip11 Tfpi Tfpi2 Tfpt Tfr2 Tfrc Tg Tgds Tgfa Tgfb1 Tgfb1i1 Tgfb2 Tgfb3 Tgfbi Tgfbr1 Tgfbr2
Tgfbr3 Tgfbrap1 Tgif1 Tgif2 Tgm2 Tgm7 Tgoln1 Tgs1 Tgtp1 Tgtp2 Th Tha1 Thada Thap1 Thap11 Thap12 Thap2 Thap3 Thap4 Thap7 Thbd Thbs1 Thbs2 Thbs4 Them4
Them6 Them7 Thg1l Thnsl1 Thoc1 Thoc2 Thoc2l Thoc3 Thoc6 Thoc7 Thop1 Thra Thrap3 Thrb Thsd1 Thsd4 Thtpa Thumpd1 Thumpd2 Thumpd3 Thy1 Thyn1 Tia1 Tial1 Tiam1
Ticam1 Ticrr Tie1 Tifa Tigar Tigd2 Tigd3 Tigd4 Tigd5 Tigit Timcc Timeless Timm10 Timm10b Timm13 Timm17a Timm17b Timm21 Timm22 Timm23 Timm29 Timm44 Timm50 Timm8a1 Timm8b
Timm9 Timmdc1 Timp1 Timp3 Tinagl1 Tinf2 Tiparp Tipin Tiprl Tirap Tjp1 Tjp2 Tk1 Tk2 Tkfc Tkt Tlcd1 Tlcd2 Tlcd3a Tle1 Tle2 Tle3 Tle4 Tle5 Tle6
Tlk1 Tlk2 Tll1 Tll2 Tln1 Tlnrd1 Tlr1 Tlr2 Tlr3 Tlr4 Tlx3 Tm2d1 Tm2d2 Tm2d3 Tm4sf1 Tm4sf4 Tm6sf1 Tm7sf2 Tm7sf3 Tm9sf1 Tm9sf2 Tm9sf3 Tm9sf4 Tma16 Tma7
Tmbim1 Tmbim4 Tmbim6 Tmbim7 Tmc1 Tmc3 Tmc4 Tmc5 Tmc6 Tmc8 Tmcc1 Tmcc2 Tmcc3 Tmco1 Tmco4 Tmco6 Tmed1 Tmed10 Tmed2 Tmed3 Tmed4 Tmed5 Tmed7 Tmed8 Tmed9
Tmeff1 Tmeff2 Tmem100 Tmem101 Tmem106a Tmem106b Tmem106c Tmem107 Tmem108 Tmem109 Tmem11 Tmem115 Tmem116 Tmem117 Tmem119 Tmem120a Tmem120b Tmem121b Tmem123 Tmem125 Tmem126a Tmem126b Tmem127 Tmem128 Tmem129
Tmem131 Tmem131l Tmem132a Tmem135 Tmem138 Tmem140 Tmem141 Tmem143 Tmem144 Tmem145 Tmem147 Tmem14a Tmem14c Tmem150a Tmem150c Tmem151a Tmem154 Tmem156 Tmem158 Tmem160 Tmem161a Tmem161b Tmem163 Tmem164 Tmem165
Tmem167 Tmem167b Tmem168 Tmem169 Tmem170 Tmem170b Tmem171 Tmem175 Tmem176a Tmem176b Tmem177 Tmem178 Tmem179 Tmem179b Tmem18 Tmem181a Tmem182 Tmem183a Tmem184b Tmem184c Tmem185a Tmem185b Tmem186 Tmem19 Tmem191
Tmem192 Tmem196 Tmem198 Tmem198b Tmem200a Tmem200b Tmem201 Tmem203 Tmem204 Tmem205 Tmem208 Tmem209 Tmem210 Tmem214 Tmem216 Tmem217 Tmem218 Tmem219 Tmem220 Tmem221 Tmem222 Tmem223 Tmem229b Tmem230 Tmem231
Tmem232 Tmem234 Tmem237 Tmem240 Tmem242 Tmem243 Tmem245 Tmem248 Tmem25 Tmem253 Tmem256 Tmem258 Tmem259 Tmem260 Tmem263 Tmem266 Tmem267 Tmem268 Tmem269 Tmem270 Tmem271rt Tmem33 Tmem37 Tmem38a Tmem38b
Tmem39a Tmem39b Tmem40 Tmem41a Tmem41b Tmem42 Tmem43 Tmem44 Tmem45a Tmem47 Tmem50a Tmem50b Tmem51 Tmem53 Tmem59 Tmem60 Tmem62 Tmem63a Tmem63b Tmem63c Tmem64 Tmem65 Tmem67 Tmem68 Tmem69
Tmem70 Tmem71 Tmem72 Tmem74 Tmem74b Tmem79 Tmem80 Tmem82 Tmem86a Tmem86b Tmem87a Tmem87b Tmem88 Tmem89 Tmem8b Tmem9 Tmem91 Tmem94 Tmem97 Tmem98 Tmem9b Tmf1 Tmie Tmigd1 Tmigd3
Tmod1 Tmod2 Tmpo Tmsb10 Tmsb15b1 Tmsb15l Tmsb4x Tmt1a Tmt1a2 Tmtc1 Tmtc2 Tmtc3 Tmtc4 Tmub1 Tmub2 Tmx1 Tmx2 Tmx3 Tmx4 Tnc Tnfaip1 Tnfaip2 Tnfaip3 Tnfaip6 Tnfaip8
Tnfaip8l1 Tnfaip8l2 Tnfaip8l3 Tnfrsf10b Tnfrsf11b Tnfrsf12a Tnfrsf14 Tnfrsf18 Tnfrsf19 Tnfrsf1a Tnfrsf21 Tnfrsf22 Tnfrsf23 Tnfrsf26 Tnfrsf9 Tnfsf10 Tnfsf12 Tnfsf13 Tnfsf13b Tnfsf18 Tnfsf9 Tnfsfm13 Tnik Tnip1 Tnip2
Tnk2 Tnks Tnks2 Tnnc1 Tnni1 Tnni2 Tnni3 Tnni3k Tnnt1 Tnnt2 Tnnt3 Tnpo1 Tnpo2 Tnpo3 Tnr Tnrc18 Tnrc6a Tnrc6b Tnrc6c Tns1 Tns2 Tns3 Tob1 Tob2 Toe1
Togaram1 Togaram2 Tollip Tom1 Tom1l1 Tom1l2 Tomm20 Tomm22 Tomm34 Tomm40 Tomm40l Tomm5 Tomm6 Tomm7 Tomm70a Tomt Top1 Top1mt Top2a Top2b Top3a Top3b Top6bl Topbp1 Topors
Tor1a Tor1aip1 Tor1aip2 Tor1b Tor2a Tor3a Tor4a Tox Tox2 Tox3 Tox4 Tp63 Tpbg Tpcn1 Tpcn2 Tpd52 Tpd52l1 Tpd52l2 Tpgs1 Tpgs2 Tph1 Tph2 Tpi1 Tpk1 Tpm1
Tpm2 Tpm3 Tpm4 Tpmt Tpp1 Tpp2 Tppp Tppp3 Tpr Tpra1 Tprg1l Tprkb Tprn Tpst2 Tpt1 Tpx2 Tra2a Tra2b Trabd Trabd2b Tradd Traf2 Traf3 Traf3ip2 Traf3ip3
Traf4 Traf5 Traf6 Traf7 Trafd1 Traip Traj11 Traj15 Traj20 Traj22 Traj23 Traj24 Traj25 Traj26 Traj28 Traj29 Traj30 Traj31 Traj32 Traj33 Traj38 Traj48 Traj49 Traj59 Trak1
Trak2 Tram1 Tram1l1 Tram2 Trank1 Trap1 Trappc1 Trappc10 Trappc11 Trappc12 Trappc13 Trappc14 Trappc2 Trappc2b Trappc2l Trappc3 Trappc3l Trappc4 Trappc5 Trappc6a Trappc6b Trappc8 Trappc9 Trdj1 Trdmt1
Trdn Trdv1 Trdv2-1 Trdv4 Treml4 Trex1 Trf Trgv7 Triap1 Trib1 Trib2 Trib3 Tril Trim11 Trim12a Trim12c Trim13 Trim14 Trim16 Trim17 Trim2 Trim21 Trim23 Trim24 Trim25
Trim26 Trim27 Trim28 Trim3 Trim30a Trim30d Trim32 Trim34a Trim35 Trim36 Trim37 Trim38 Trim39 Trim41 Trim44 Trim45 Trim46 Trim47 Trim5 Trim54 Trim55 Trim56 Trim58 Trim59 Trim6
Trim63 Trim65 Trim66 Trim67 Trim68 Trim69 Trim7 Trim72 Trim8 Trio Triobp Trip10 Trip11 Trip12 Trip13 Trip4 Trip6 Triqk Trir Trit1 Trmo Trmt1 Trmt10a Trmt10b Trmt10c
Trmt11 Trmt112 Trmt13 Trmt1l Trmt2a Trmt2b Trmt44 Trmt5 Trmt6 Trmt61a Trmt9b Trmu Trnau1ap Trnp1 Trnt1 Troap Trp53 Trp53bp1 Trp53bp2 Trp53i11 Trp53i13 Trp53inp1 Trp53inp2 Trp53rka Trp53rkb
Trp53tg5 Trpc3 Trpc4 Trpc4ap Trpc5os Trpc7 Trpm1 Trpm3 Trpm4 Trpm5 Trpm6 Trpm7 Trpm8 Trps1 Trpv2 Trrap Trub1 Trub2 Tsacc Tsc1 Tsc2 Tsc22d1 Tsc22d2 Tsc22d3 Tsc22d4
Tsen15 Tsen2 Tsen34 Tsen54 Tsfm Tsg101 Tsga10 Tshr Tshz1 Tshz2 Tshz3 Tsku Tsn Tsnax Tsnaxip1 Tspan1 Tspan11 Tspan12 Tspan13 Tspan14 Tspan15 Tspan17 Tspan18 Tspan2 Tspan31
Tspan32 Tspan33 Tspan4 Tspan5 Tspan6 Tspan8 Tspan9 Tspo Tspyl1 Tspyl2 Tspyl3 Tspyl4 Tspyl5 Tsr1 Tsr2 Tsr3 Tssc4 Tssk2 Tssk6 Tst Tstd2 Tstd3 Ttbk1 Ttbk2 Ttc1
Ttc12 Ttc13 Ttc14 Ttc16 Ttc17 Ttc19 Ttc21a Ttc21b Ttc23 Ttc23l Ttc24 Ttc27 Ttc28 Ttc3 Ttc32 Ttc33 Ttc34 Ttc38 Ttc39a Ttc39b Ttc39c Ttc39d Ttc4 Ttc41 Ttc5
Ttc7 Ttc7b Ttc8 Ttc9 Ttc9b Ttc9c Ttf1 Ttf2 Tti1 Tti2 Ttk Ttl Ttll1 Ttll10 Ttll11 Ttll12 Ttll13 Ttll3 Ttll4 Ttll5 Ttll6 Ttll7 Ttll8 Ttll9 Ttn
Ttpa Ttpal Ttr Ttyh1 Ttyh2 Ttyh3 Tuba1a Tuba1b Tuba1c Tuba3a Tuba4a Tuba8 Tubb2a Tubb2b Tubb4b Tubb5 Tubb6 Tubd1 Tube1 Tubg1 Tubg2 Tubgcp2 Tubgcp3 Tubgcp4 Tubgcp5
Tubgcp6 Tufm Tulp1 Tulp3 Tulp4 Tusc1 Tusc2 Tusc3 Tut1 Tut4 Tut7 Tvp23a Tvp23b Twf1 Twf2 Twist1 Twnk Twsg1 Txk Txlna Txlnb Txlng Txn1 Txn2 Txndc11
Txndc12 Txndc15 Txndc16 Txndc17 Txndc2 Txndc5 Txndc9 Txnip Txnl1 Txnl4a Txnl4b Txnrd1 Txnrd2 Txnrd3 Tyms Tyr Tyro3 Tyrp1 Tysnd1 Tyw1 Tyw2 Tyw3 Tyw5 Tzmp1 U2af1
U2af1l4 U2af2 U2surp Uaca Uap1 Uap1l1 Uba1 Uba2 Uba3 Uba5 Uba52 Uba6 Uba7 Ubac1 Ubac2 Ubald1 Ubald2 Ubap1 Ubap2 Ubap2l Ubash3b Ubb Ubc Ube2a Ube2b
Ube2c Ube2d1 Ube2d2a Ube2d3 Ube2dnl2 Ube2e1 Ube2e2 Ube2e3 Ube2f Ube2g1 Ube2g2 Ube2h Ube2i Ube2j1 Ube2j2 Ube2k Ube2l3 Ube2l6 Ube2m Ube2n Ube2o Ube2q1 Ube2q2 Ube2q2l Ube2ql1
Ube2r2 Ube2s Ube2t Ube2v1 Ube2v2 Ube2w Ube2z Ube3a Ube3b Ube3c Ube3d Ube4a Ube4b Ubfd1 Ubiad1 Ubl3 Ubl4a Ubl5 Ubl7 Ublcp1 Ubn1 Ubn2 Ubox5 Ubp1 Ubqln1
Ubqln2 Ubqln4 Ubr1 Ubr2 Ubr3 Ubr4 Ubr5 Ubr7 Ubtd1 Ubtd2 Ubxn1 Ubxn10 Ubxn11 Ubxn2a Ubxn2b Ubxn4 Ubxn6 Ubxn7 Ubxn8 Uchl1 Uchl3 Uchl4 Uchl5 Uck1 Uck2
Uckl1 Ucma Ucn Ucn3 Ucp2 Ucp3 Uevld Ufd1 Ufl1 Ufm1 Ufsp1 Ufsp2 Ugcg Ugdh Uggt1 Uggt2 Ugp2 Ugt1a2 Ugt1a6a Ugt2a3 Ugt2b34 Ugt2b35 Ugt2b36 Uhmk1 Uhrf1
Uhrf2 Ulbp1 Ulk1 Ulk2 Ulk3 Ulk4 Umad1 Umps Unc119 Unc119b Unc13a Unc13b Unc13d Unc45a Unc45b Unc50 Unc5a Unc5b Unc5c Unc5d Unc80 Unc93b1 Ung Unk Unkl
Upb1 Upf1 Upf2 Upf3a Upf3b Upk3a Upk3bl Upp1 Upp2 Uprt Uqcc1 Uqcc2 Uqcc3 Uqcc4 Uqcc5 Uqcc6 Uqcr10 Uqcr11 Uqcrb Uqcrc1 Uqcrc2 Uqcrfs1 Uqcrh Uqcrq Urb1
Urb2 Urgcp Uri1 Urm1 Urod Uros Usb1 Use1 Usf1 Usf2 Usf3 Ush1g Ushbp1 Uso1 Usp1 Usp10 Usp11 Usp12 Usp13 Usp14 Usp15 Usp16 Usp18 Usp19 Usp2
Usp20 Usp21 Usp22 Usp24 Usp25 Usp27x Usp28 Usp29 Usp3 Usp30 Usp31 Usp32 Usp33 Usp34 Usp35 Usp36 Usp37 Usp38 Usp39 Usp4 Usp40 Usp42 Usp43 Usp45 Usp46
Usp47 Usp48 Usp49 Usp5 Usp53 Usp54 Usp6nl Usp8 Usp9x Uspl1 Ust Utp11 Utp14a Utp14b Utp15 Utp18 Utp20 Utp23 Utp25 Utp3 Utp4 Utp6 Utrn Uty Uvrag
Uvssa Uxs1 Uxt Vac14 Vamp1 Vamp2 Vamp3 Vamp4 Vamp5 Vamp8 Vangl1 Vangl2 Vapa Vapb Vars1 Vars2 Vash1 Vash2 Vasn Vasp Vav2 Vav3 Vax2 Vcam1 Vcan
Vcf1 Vcf2 Vcl Vcp Vcpip1 Vcpkmt Vdac1 Vdac2 Vdac3 Vegfa Vegfb Vegfc Vegfd Vezf1 Vezt Vgf Vgll3 Vgll4 Vhl Vil1 Vill Vim Vip Vipas39 Vipr1
Vipr2 Virma Vit Vkorc1 Vkorc1l1 Vldlr Vma12 Vma21 Vma22 Vmac Vmn1r33 Vmn1r4 Vmn2r23 Vmp1 Vnn1 Vopp1 Vpreb1a Vps11 Vps13a Vps13b Vps13c Vps13d Vps16 Vps18 Vps25
Vps26a Vps26b Vps26c Vps28 Vps29 Vps33a Vps33b Vps35 Vps35l Vps36 Vps37a Vps37b Vps37c Vps37d Vps39 Vps41 Vps45 Vps4b Vps50 Vps51 Vps52 Vps53 Vps54 Vps72 Vps8
Vps9d1 Vrk1 Vrk2 Vrk3 Vsig10 Vsig10l Vsir Vsnl1 Vstm2a Vstm4 Vstm5 Vta1 Vtcn1 Vti1a Vti1b Vtn Vwa1 Vwa3a Vwa3b Vwa5a Vwa5b2 Vwa8 Vwc2l Vwf Wac
Wapl Wars1 Wars2 Was Wasf1 Wasf2 Washc1 Washc2 Washc3 Washc4 Washc5 Wasl Wbp1 Wbp11 Wbp1l Wbp2 Wbp4 Wdcp Wdfy1 Wdfy2 Wdfy3 Wdhd1 Wdpcp Wdr1 Wdr11
Wdr12 Wdr17 Wdr18 Wdr19 Wdr24 Wdr25 Wdr26 Wdr3 Wdr31 Wdr33 Wdr35 Wdr36 Wdr37 Wdr38 Wdr4 Wdr41 Wdr43 Wdr44 Wdr45 Wdr45b Wdr46 Wdr47 Wdr48 Wdr5 Wdr53
Wdr55 Wdr59 Wdr5b Wdr6 Wdr62 Wdr7 Wdr70 Wdr73 Wdr74 Wdr75 Wdr76 Wdr77 Wdr81 Wdr82 Wdr83 Wdr83os Wdr86 Wdr89 Wdr90 Wdr91 Wdr93 Wdsub1 Wdtc1 Wee1 Wee2
Wfdc10 Wfdc21 Wfdc3 Wfikkn2 Wfs1 Whamm Whr1 Whrn Wif1 Wipf1 Wipf2 Wipf3 Wipi1 Wipi2 Wiz Wls Wnk1 Wnk2 Wnk4 Wnt1 Wnt10b Wnt11 Wnt2 Wnt2b Wnt4
Wnt5a Wnt5b Wnt6 Wnt7a Wnt9a Wnt9b Wrap53 Wrap73 Wrn Wrnip1 Wsb1 Wsb2 Wscd2 Wtap Wtip Wwc1 Wwc2 Wwox Wwp1 Wwp2 Wwtr1 Xab2 Xaf1 Xbp1 Xdh
Xiap Xirp1 Xirp2 Xk Xkr4 Xkr6 Xkr8 Xndc1 Xntrpc Xpa Xpc Xpnpep1 Xpnpep3 Xpo1 Xpo4 Xpo5 Xpo6 Xpo7 Xpot Xpr1 Xrcc1 Xrcc2 Xrcc3 Xrcc4 Xrcc5
Xrcc6 Xrn1 Xrn2 Xrra1 Xtbd1 Xxylt1 Xylt1 Xylt2 Yae1d1 Yaf2 Yap1 Yars1 Yars2 Ybey Ybx1 Ybx2 Ybx3 Ydjc Yeats2 Yeats4 Yes1 Yif1a Yif1b Yipf1 Yipf2
Yipf3 Yipf4 Yipf5 Yipf6 Yipf7 Yjefn3 Yju2 Yju2b Ykt6 Ylpm1 Yme1l1 Yod1 Ypel1 Ypel2 Ypel3 Ypel4 Ypel5 Yrdc Ythdc1 Ythdc2 Ythdf1 Ythdf2 Ythdf3 Ywhab Ywhae
Ywhag Ywhah Ywhaq Ywhaz Yy1 Yy2 Zap70 Zar1 Zbed3 Zbed4 Zbed6 Zbp1 Zbtb1 Zbtb10 Zbtb11 Zbtb12 Zbtb14 Zbtb16 Zbtb17 Zbtb18 Zbtb2 Zbtb20 Zbtb21 Zbtb22 Zbtb24
Zbtb25 Zbtb26 Zbtb3 Zbtb33 Zbtb34 Zbtb35 Zbtb37 Zbtb38 Zbtb39 Zbtb4 Zbtb40 Zbtb41 Zbtb42 Zbtb43 Zbtb44 Zbtb45 Zbtb46 Zbtb47 Zbtb48 Zbtb49 Zbtb5 Zbtb6 Zbtb7a Zbtb7b Zbtb7c
Zbtb8a Zbtb8os Zbtb9 Zc2hc1a Zc2hc1c Zc3h10 Zc3h11a Zc3h12a Zc3h12b Zc3h12c Zc3h12d Zc3h13 Zc3h14 Zc3h15 Zc3h18 Zc3h3 Zc3h4 Zc3h6 Zc3h7a Zc3h8 Zc3hav1 Zc3hav1l Zc3hc1 Zc4h2 Zcchc10
Zcchc14 Zcchc17 Zcchc2 Zcchc24 Zcchc3 Zcchc4 Zcchc7 Zcchc8 Zcchc9 Zcrb1 Zcwpw1 Zdhhc12 Zdhhc13 Zdhhc14 Zdhhc16 Zdhhc17 Zdhhc18 Zdhhc2 Zdhhc20 Zdhhc21 Zdhhc23 Zdhhc24 Zdhhc3 Zdhhc4 Zdhhc5
Zdhhc6 Zdhhc7 Zdhhc8 Zdhhc9 Zeb1 Zeb2 Zer1 Zfand1 Zfand2a Zfand2b Zfand3 Zfand4 Zfand5 Zfand6 Zfas1 Zfat Zfc3h1 Zfhx2 Zfhx3 Zfhx4 Zfp1 Zfp1006 Zfp1008 Zfp101 Zfp105
Zfp106 Zfp109 Zfp11 Zfp110 Zfp111 Zfp112 Zfp113 Zfp114 Zfp119a Zfp119b Zfp12 Zfp120 Zfp128 Zfp13 Zfp141 Zfp142 Zfp143 Zfp146 Zfp148 Zfp157 Zfp160 Zfp169 Zfp174 Zfp180 Zfp182
Zfp184 Zfp185 Zfp2 Zfp202 Zfp207 Zfp213 Zfp217 Zfp219 Zfp229 Zfp235 Zfp236 Zfp239 Zfp24 Zfp248 Zfp251 Zfp26 Zfp260 Zfp263 Zfp266 Zfp267 Zfp27 Zfp273 Zfp275 Zfp276 Zfp277
Zfp28 Zfp280b Zfp280d Zfp281 Zfp282 Zfp286 Zfp292 Zfp3 Zfp30 Zfp300 Zfp316 Zfp318 Zfp319 Zfp322a Zfp324 Zfp326 Zfp329 Zfp334 Zfp335 Zfp341 Zfp346 Zfp35 Zfp354a Zfp354b Zfp354c
Zfp358 Zfp36 Zfp362 Zfp365 Zfp367 Zfp369 Zfp36l1 Zfp36l2 Zfp37 Zfp382 Zfp383 Zfp384 Zfp385b Zfp385c Zfp386 Zfp39 Zfp395 Zfp397 Zfp398 Zfp40 Zfp407 Zfp408 Zfp41 Zfp410 Zfp414
Zfp418 Zfp420 Zfp422 Zfp423 Zfp426 Zfp428 Zfp429 Zfp438 Zfp442 Zfp444 Zfp446 Zfp449 Zfp451 Zfp454 Zfp455 Zfp456 Zfp457 Zfp458 Zfp459 Zfp46 Zfp462 Zfp467 Zfp472 Zfp473 Zfp493
Zfp503 Zfp507 Zfp51 Zfp511 Zfp512 Zfp512b Zfp513 Zfp516 Zfp518a Zfp521 Zfp523 Zfp524 Zfp526 Zfp53 Zfp532 Zfp536 Zfp54 Zfp541 Zfp551 Zfp553 Zfp558 Zfp560 Zfp563 Zfp566 Zfp568
Zfp57 Zfp574 Zfp579 Zfp58 Zfp580 Zfp583 Zfp592 Zfp593 Zfp595 Zfp597 Zfp598 Zfp60 Zfp605 Zfp606 Zfp607b Zfp608 Zfp609 Zfp61 Zfp612 Zfp617 Zfp618 Zfp619 Zfp62 Zfp622 Zfp623
Zfp628 Zfp629 Zfp637 Zfp638 Zfp639 Zfp64 Zfp641 Zfp644 Zfp646 Zfp65 Zfp652 Zfp653 Zfp655 Zfp658 Zfp661 Zfp663 Zfp664 Zfp667 Zfp668 Zfp672 Zfp677 Zfp68 Zfp687 Zfp688 Zfp689
Zfp69 Zfp691 Zfp692 Zfp696 Zfp697 Zfp7 Zfp703 Zfp704 Zfp706 Zfp707 Zfp708 Zfp709 Zfp710 Zfp712 Zfp715 Zfp719 Zfp729a Zfp729b Zfp738 Zfp74 Zfp740 Zfp746 Zfp747 Zfp747l1 Zfp748
Zfp758 Zfp759 Zfp760 Zfp763 Zfp764 Zfp764l1 Zfp768 Zfp770 Zfp771 Zfp773 Zfp777 Zfp784 Zfp786 Zfp787 Zfp788 Zfp790 Zfp791 Zfp799 Zfp800 Zfp808 Zfp809 Zfp81 Zfp810 Zfp82 Zfp820
Zfp821 Zfp825 Zfp827 Zfp830 Zfp839 Zfp84 Zfp846 Zfp85 Zfp850 Zfp865 Zfp866 Zfp867 Zfp868 Zfp87 Zfp871 Zfp872 Zfp874a Zfp874b Zfp879 Zfp882 Zfp9 Zfp90 Zfp91 Zfp93 Zfp932
Zfp933 Zfp935 Zfp937 Zfp938 Zfp94 Zfp940 Zfp941 Zfp942 Zfp943 Zfp944 Zfp945 Zfp946 Zfp947 Zfp948 Zfp949 Zfp950 Zfp952 Zfp953 Zfp954 Zfp956 Zfp958 Zfp959 Zfp960 Zfp961 Zfp963
Zfp970 Zfp974 Zfp975 Zfp976 Zfp994 Zfp995 Zfpl1 Zfpm1 Zfpm2 Zfr Zfr2 Zfx Zfyve1 Zfyve16 Zfyve19 Zfyve21 Zfyve26 Zfyve27 Zfyve28 Zfyve9 Zgpat Zgrf1 Zhx1 Zhx2 Zhx3
Zic1 Zic3 Zic4 Zik1 Zim1 Zkscan1 Zkscan14 Zkscan16 Zkscan17 Zkscan2 Zkscan3 Zkscan4 Zkscan5 Zkscan6 Zkscan8 Zmat1 Zmat2 Zmat3 Zmat4 Zmat5 Zmiz1 Zmiz2 Zmpste24 Zmym1 Zmym2
Zmym3 Zmym4 Zmym5 Zmym6 Zmynd11 Zmynd12 Zmynd15 Zmynd19 Zmynd8 Znfx1 Zng1 Znhit1 Znhit2 Znhit3 Znhit6 Znrd2 Znrf1 Znrf2 Znrf3 Zp3r Zpbp2 Zpld1 Zpr1 Zranb1 Zranb2
Zranb3 Zrsr2 Zrsr2-ps1 Zscan10 Zscan12 Zscan2 Zscan20 Zscan21 Zscan22 Zscan25 Zscan26 Zscan29 Zswim1 Zswim2 Zswim3 Zswim4 Zswim5 Zswim6 Zswim7 Zswim8 Zswim9 Zup1 Zw10 Zwilch Zwint
Zxdc Zyg11a Zyx Zzef1 Zzz3
